xylogalacturonan metabolic process
Arabidopsis thaliana, Gene Ontology annotations

The chemical reactions and pathways involving xylogalacturonan, a pectin characterized by a backbone of alpha-(1->4)-linked D-galacturonic acid residues substituted on C-3 with beta-D-xylopyranose residues.

Identifier: GO:0010398
Synonyms: xylogalacturonan metabolism
Parent terms: is a galacturonan metabolic process
Aspect: biological process
Evidence codes: IMP mutant phenotype

Genes annotated directly (1):
- XGD1 (xylogalacturonan deficient 1): acts upstream of or within, IMP PMID:18460606
